# vacuolar proton-transporting V-type ATPase, V0 domain

Organism: Drosophila melanogaster
Source: Gene Ontology annotations
Aspect: cellular component
Evidence codes: IBA biological aspect of ancestor; IEA electronic annotation; ISM sequence model; ISS sequence or structural similarity

The V0 domain of a proton-transporting V-type ATPase found in the vacuolar membrane.

Genes annotated directly (19):
- CG11269 (uncharacterized protein): part of, IBA
- RNASEK (Ribonuclease kappa): part of, IBA
- Vha100-1 (Vacuolar H[+] ATPase 100kD subunit 1): part of, IEA; ISS PMID:10340851
- Vha100-2 (Vacuolar H[+] ATPase 100kD subunit 2): part of, IEA; ISS PMID:10340851
- Vha100-3 (Vacuolar H[+] ATPase 100kD subunit 3): part of, IEA; ISS PMID:10340851
- Vha100-4 (Vacuolar H[+] ATPase 100kD subunit 4): part of, IEA; ISS
- Vha100-5 (Vacuolar H[+] ATPase 100kD subunit 5): part of, IEA; ISS
- Vha16-1 (Vacuolar H[+] ATPase 16kD subunit 1): part of, ISS PMID:10340851
- Vha16-2 (Vacuolar H[+] ATPase 16kD subunit 2): part of, ISM; ISS PMID:10340851
- Vha16-3 (Vacuolar H[+] ATPase 16kD subunit 3): part of, ISM; ISS PMID:10340851
- Vha16-4 (Vacuolar H[+] ATPase 16kD subunit 4): part of, ISM; ISS PMID:10340851
- Vha16-5 (Vacuolar H[+] ATPase 16kD subunit 5): part of, ISM
- VhaAC39-1 (Vacuolar H[+] ATPase AC39 subunit 1): part of, ISS PMID:10340851
- VhaM9.7-a (Vacuolar H[+] ATPase M9.7 subunit a): part of, IBA; ISM
- VhaM9.7-b (Vacuolar H[+] ATPase M9.7 subunit b): part of, IBA; ISM
- VhaM9.7-c (Vacuolar H[+] ATPase M9.7 subunit c): part of, IBA; ISM; ISS PMID:10340851
- VhaM9.7-d (Vacuolar H[+] ATPase M9.7 subunit d): part of, IBA; ISM
- VhaPPA1-1 (Vacuolar H[+] ATPase PPA1 subunit 1): part of, ISS PMID:10340851
- VhaPPA1-2 (Vacuolar H[+] ATPase PPA1 subunit 2): part of, ISS PMID:10340851

Identifier: GO:0000220
Synonyms: vacuolar hydrogen ion-transporting ATPase V0 domain
Parent terms: is a proton-transporting V-type ATPase, V0 domain; part of vacuolar proton-transporting V-type ATPase complex
